Organism: Drosophila melanogaster
Source: Alliance of Genome Resources disease annotations
Evidence codes: IEA electronic annotation

Associated genes (1):
- Ufsp2 (UFM1 specific peptidase 2): implicated via orthology, IEA based on UFSP2 (Hsa)

Disease: Beukes hip dysplasia
An osteochondrodysplasia that is characterized by bilateral dysmorphism of the proximal femur resulting in severe progressive degenerative osteoarthritis of the hip joint in early adulthood that has material basis in heterozygous mutation in UFSP2 on chromosome 4q35.1.
Identifier: DOID:0111367
Synonyms: Beukes familial hip dysplasia; BFHD; BHD; Cilliers-Beighton syndrome; Hip Dysplasia, Beukes Type; premature degenerative osteoarthropathy of hip
Parent terms: is a autosomal dominant disease; is a osteochondrodysplasia; is a Congenital Hip Dislocation
